Therapeutic Target Database, successful target

Drugs by highest clinical status
Approved: Ticlopidine (modulator)
Phase 4: RUPATADINE (inhibitor)
Phase 3: ISRAPAFANT (antagonist)
Phase 2: YM-264 (antagonist); Dersalazine (inhibitor); 60P002; CMI-392 (modulator); Lexipafant (modulator)
Phase 1: PegCNTF (modulator)
Discontinued in Phase 3: FOROPAFANT (antagonist); BN 50730 (modulator)
Discontinued in Phase 2: Minopafant (antagonist); TCV-309 (modulator); MK-287 (antagonist); DE-081 (modulator); UK-74505 (antagonist); E-6123 (modulator); BN50727 (modulator); Ro-24-4736 (antagonist); SM-10661 (antagonist)
Discontinued in Phase 1: AGN-191743 (modulator); ABT-299 (antagonist); DACOPAFANT (antagonist); DF-1111301 (antagonist); SDZ-62-434 (antagonist)
Terminated: Ro-24-0238 (inhibitor); WEB-2347 (modulator); CV 6209 (modulator); CL-184005 (modulator); FR-128998 (modulator); UR-12460 (modulator); SDZ-64-412 (inhibitor); TULOPAFANT (antagonist); BN50739 (modulator); L-659989 (inhibitor); TIAPAFANT (antagonist); Sch-40338 (modulator); BN-50726 (antagonist); Bepafant (antagonist); KC-11425 (antagonist); KC-11404 (modulator); CMI-206 (modulator)
Investigative: UR-12519 (modulator); L-652731 (inhibitor); RP-52770 (antagonist); 2-O-ethyl-PAF C-16 (agonist); PAF (agonist); KO-286011 (modulator); 7alpha-OCOCH2Ph-ginkgolide B (antagonist); UR-10324 (modulator); 7alpha-OAc-ginkgolide B (antagonist); enantio PAF C-16 (agonist); 7-epi-ginkgolide C (antagonist); 7alpha-Cl-ginkgolide B (antagonist); 7alpha-F-ginkgolide B (antagonist); methylcarbamyl PAF (agonist); 7alpha-N3-ginkgolide B (antagonist); FR-900452 (modulator); 2-O-methyl-PAF C-18 (agonist); A 137491 (modulator); 7alpha-NHMe-ginkgolide B (antagonist); 7alpha-NH2-ginkgolide B (antagonist); UR-12510 (modulator); LAU-0901 (antagonist); 10-OBn-ginkgolide B (antagonist); 10-OBn-ginkgolide C (antagonist); VERAGUENSIN (inhibitor); CV-3988 (antagonist); 10-OBn-7alpha-F-gingkolide B (antagonist); UR-11353 (modulator); 7alpha-NHEt-ginkgolide B (antagonist); SRI-63-675 (modulator); BB-823 (modulator); 10-OBn-epi-ginkgolide C (antagonist)

Function: Receptor for platelet activating factor, a chemotactic phospholipid mediator that possesses potent inflammatory, smooth- muscle contractile and hypotensive activity. Seems to mediate its action via a G protein that activates a phosphatidylinositol- calcium second messenger system.
Class: GPCR rhodopsin
Synonyms: PTAFR; PAF-R
Gene: PTAFR
Target: Platelet-activating factor receptor (PTAFR)
